# SLC19A2

Organism: Homo sapiens
Source: Enrichr library BioPlex 2017
Set type: proteins that physically interact with the named protein or belong to its complex
Resource: http://bioplex.hms.harvard.edu/

Genes (28):
P2RY1, ZFYVE27, POMK, ADGRG5, SLC9A6, SLC5A5, SPPL2B, SLC7A1, VIPR2, ATP5F1B, PPIE, C5AR2, FPR2, AGTR1, GPR21, C3AR1, LPAR1, CLEC2D, B4GALT3, GRPR, SLC2A12, DLK1, SLC22A9, YIPF3, CD27,
HTR2C, DNASE1L2, ATP5PB
